congenital myopathy 27
Rattus norvegicus, Rat Genome Database disease ontology annotations

A congenital myopathy characterized by exercise intolerance and early fatigue that has material basis in homozygous or compound heterozygous mutation in the PACSIN3 gene on chromosome 11p11.

Identifier: DOID:0061258
Synonyms: CMYO27
Parent terms: is a autosomal recessive disease; is a congenital myopathy
Evidence codes: ISO sequence orthology

Genes annotated directly (1):
- Pacsin3 (protein kinase C and casein kinase substrate in neurons 3): ISO from ClinVar; ISO from OMIM
